Organism: Homo sapiens
Source: Enrichr library Rummagene signatures
Set type: gene sets mined from supplementary tables of open-access papers
Resource: https://rummagene.com/

Labelled up (20):
CLOCK, MX1, JPH3, PPARGC1A, PNPLA2, GTPBP2, DNM3, SERPINA1, ITPR1, PLIN4, FAF2, SIGMAR1, ATP2A1, HSPD1, PTPN1, MX2, SQSTM1, DNM1, PLD6, STX1A

Set: PMC8339352-Table 1.xlsx-Virus infected-Up-regulated 1
Study: PMC8339352
